# atrophy of testis

Organism: Rattus norvegicus
Source: Rat Genome Database disease ontology annotations
Evidence codes: IMP mutant phenotype; ISO sequence orthology

Genes annotated directly (3):
- Bcl2l2 (Bcl2-like 2): ISO PMID:9500547
- Brca2 (BRCA2, DNA repair associated): IMP PMID:12754522
- Brca2m1Uwm: IMP PMID:12754522

Identifier: DOID:11994
Parent terms: is a testicular disease
